# Low Grade Lymphoma (neoplasm)

Organism: Homo sapiens
Source: Enrichr library DisGeNET
Set type: genes associated with a disease
Resource: https://www.disgenet.org

Genes (38):
- CSF2 (colony stimulating factor 2)
- BCL2 (BCL2 apoptosis regulator)
- TYMS (thymidylate synthetase)
- CDKN2A (cyclin dependent kinase inhibitor 2A)
- YY1 (YY1 transcription factor)
- SPN (sialophorin)
- BCL10 (BCL10 immune signaling adaptor)
- FPGS (folylpolyglutamate synthase)
- RAD54L (RAD54 like)
- TP53 (tumor protein p53)
- NME1 (NME/NM23 nucleoside diphosphate kinase 1)
- SHMT1 (serine hydroxymethyltransferase 1)
- HLA-DRB1 (major histocompatibility complex, class II, DR beta 1)
- ABCB6 (ATP binding cassette subfamily B member 6 (LAN blood group))
- HSP90AA1 (heat shock protein 90 alpha family class A member 1)
- CASP10 (caspase 10)
- CDC25A (cell division cycle 25A)
- CIB2 (calcium and integrin binding family member 2)
- PRF1 (perforin 1)
- EPHX1 (epoxide hydrolase 1)
- XBP1 (X-box binding protein 1)
- FAS (Fas cell surface death receptor)
- CHEK2 (checkpoint kinase 2)
- TFRC (transferrin receptor)
- CBS (cystathionine beta-synthase)
- CD70 (CD70 molecule)
- RAD54B (RAD54 homolog B)
- MYC (MYC proto-oncogene, bHLH transcription factor)
- CYP2E1 (cytochrome P450 family 2 subfamily E member 1)
- MDM2 (MDM2 proto-oncogene)
- CDKN1C (cyclin dependent kinase inhibitor 1C)
- CD40LG (CD40 ligand)
- IFNA2 (interferon alpha 2)
- TNF (tumor necrosis factor)
- BCL6 (BCL6 transcription repressor)
- CSF3 (colony stimulating factor 3)
- MTHFR (methylenetetrahydrofolate reductase)
- BHMT (betaine--homocysteine S-methyltransferase)
